Organism: Drosophila melanogaster
Source: Alliance of Genome Resources disease annotations
Evidence codes: IEA electronic annotation

Associated genes (5):
- nAChRalpha3 (nicotinic Acetylcholine Receptor alpha3): implicated via orthology, IEA based on CHRNB3 (Hsa)
- nAChRalpha4 (nicotinic Acetylcholine Receptor alpha4): implicated via orthology, IEA based on CHRNB3 (Hsa)
- nAChRbeta2 (nicotinic Acetylcholine Receptor beta2): implicated via orthology, IEA based on CHRNB3 (Hsa)
- nAChRbeta1 (nicotinic Acetylcholine Receptor beta1): implicated via orthology, IEA based on CHRNB3 (Hsa)
- nAChRalpha1 (nicotinic Acetylcholine Receptor alpha1): implicated via orthology, IEA based on CHRNB3 (Hsa)

Further genes annotated to more specific terms (8):
- 5-HT1A (5-hydroxytryptamine (serotonin) receptor 1A)
- 5-HT1B (5-hydroxytryptamine (serotonin) receptor 1B)
- CG10226 (uncharacterized protein)
- Mdr49 (Multi drug resistance 49)
- Mdr50 (Multi drug resistance 50)
- Mdr65 (Multi drug resistance 65)
- stg1 (stargazin-like protein)
- Trhn (Tryptophan hydroxylase neuronal)

Disease: personality disorder
A disease of mental health that involve long-term patterns of thoughts and behaviors that cause serious problems with relationships and work.
Identifier: DOID:1510
Synonyms: As If Personality; character disorder; Impulse Ridden Personality; Inadequate Personality; personality disorders
Parent terms: is a disease of mental health
Child terms with annotated genes: borderline personality disorder (1); antisocial personality disorder (7)
